Disease: pulmonary alveolar microlithiasis
Species: Xenopus tropicalis
Database: Alliance of Genome Resources disease annotations
Description: A lung disease that is characterized the accumulation of tiny fragments of calcium phosphate gradually accumulate in the alveoli of the lungs.
Identifier: DOID:12117
Synonyms: SLC34A2-related condition
Parent terms: is a calcinosis; is a lung disease
Evidence codes: IEA electronic annotation

Associated genes (1):
- slc34a2 (solute carrier family 34 member 2): implicated via orthology, IEA based on SLC34A2 (Hsa)
